Perilla frutescens var. hirtella: curated Gene Ontology annotations
Source: UniProt-GOA
Evidence codes: IDA direct assay

geraniol biosynthetic process (biological process, GO:1903448)
- Tps-C (Geraniol synthase, chloroplastic): involved in, IDA PMID:17187833
- Tps-5031G8 (Geraniol synthase Tps-5031G8, chloroplastic): involved in, IDA PMID:20447664

monoterpenoid biosynthetic process (biological process, GO:0016099)
- Tps-C: involved in, IDA PMID:17187833
- Tps-5031L19 (Linalool synthase Tps-5031L19, chloroplastic): involved in, IDA PMID:20447664
- Tps-5031G8: involved in, IDA PMID:20447664
